GO term: myosin I binding
Species: Candidozyma auris
Database: Gene Ontology annotations
Description: Binding to a class I myosin; myosin I heavy chains are single-headed, possess tails of various lengths, and do not self-associate into bipolar filaments.
Identifier: GO:0017024
Parent terms: is a myosin binding
Aspect: molecular function
Evidence codes: IEA electronic annotation

Genes annotated directly (1):
- B9J08_000897: enables, IEA
